GO term: prospore septin ring
Species: Candidozyma auris
Database: Gene Ontology annotations
Description: A tight ring-shaped structure that forms in the division plane at the site of cytokinesis in a prospore; composed of septins as well as septin-associated proteins.
Identifier: GO:0032169
Parent terms: is a septin ring; is a cleavage apparatus septin structure; part of ascospore-type prospore
Aspect: cellular component
Evidence codes: IEA electronic annotation

Genes annotated directly (1):
- CDC10 (septin CDC10): located in, IEA
